Splat_381, allen brain
Homo sapiens, Human Reference Atlas ASCT+B tables

Located in: brain
Organ: allen brain
References: Siletti, Kimberly et al. 2022. "Transcriptomic diversity of cell types across the adult human brain." bioRxiv. https://doi.org/10.1101/2022.10.12.511898; https://doi.org/10.1101/2022.10.12.511898

Gene markers (3):
- EBF1 (EBF transcription factor 1)
- EBF2 (EBF transcription factor 2)
- OTP (orthopedia homeobox)
